telomeric repeat DNA binding
Dictyostelium discoideum, Gene Ontology annotations

Any molecular function by which a gene product interacts selectively and non-covalently with a telomeric DNA repeat sequence.

Identifier: GO:0042162
Synonyms: telomeric repeat binding
Parent terms: is a sequence-specific DNA binding
Child terms with annotated genes: double-stranded telomeric DNA binding (1); single-stranded telomeric DNA binding (3)
Aspect: molecular function
Evidence codes: IBA biological aspect of ancestor; IEA electronic annotation

Genes annotated directly (5):
- ku70 (ATP-dependent DNA helicase): enables, IEA; IBA
- DDB_G0279501 (hypothetical protein): enables, IBA
- DDB_G0288913 (hypothetical protein): enables, IBA
- ku80 (ATP-dependent DNA helicase): enables, IEA; IBA
- DDB_G0288215 (hypothetical protein): enables, IBA

Further genes annotated to more specific terms (3):
- DDB_G0286375 (hypothetical protein)
- rad50 (DNA recombination/repair protein)
- rfa1 (OB fold-containing protein, nucleic acid binding)
